# multicentric carpotarsal osteolysis syndrome

Organism: Homo sapiens
Source: Alliance of Genome Resources disease annotations
Evidence codes: IAGP association of genotype and phenotype; IEA electronic annotation

A syndrome characterized by progressive loss of bone, typically involving the carpal and tarsal bones, and in many cases chronic renal failure that has material basis in heterozygous mutation in the MAFB gene on chromosome 20q12.

Associated genes (1):
- MAFB (MAF bZIP transcription factor B): implicated, IAGP | implicated via orthology, IEA based on Mafb (Mmu)

Identifier: DOID:0111534
Synonyms: hereditary osteolysis of carpal bones with or without nephropathy; idiopathic multicentric osteolysis with or without nephropathy; MCTO; multicentric carpo-tarsal osteolysis with or without nephropathy; multicentric osteolysis, autosomal dominant; multicentric osteolysis nephropathy
Parent terms: is a autosomal dominant disease; is a syndrome; is a Osteolysis Hereditary Multicentric
